# (Rp)-cAMPS

Organism: Homo sapiens
Source: Probes & Drugs

Targets (7):
- PRKACA (protein kinase cAMP-activated catalytic subunit alpha): inhibitor
- PRKAR2A (protein kinase cAMP-dependent type II regulatory subunit alpha): inhibitor
- PRKACG (protein kinase cAMP-activated catalytic subunit gamma): inhibitor
- PRKACB (protein kinase cAMP-activated catalytic subunit beta): inhibitor
- PRKAR2B (protein kinase cAMP-dependent type II regulatory subunit beta): inhibitor
- PRKAR1B (protein kinase cAMP-dependent type I regulatory subunit beta): inhibitor
- PRKAR1A (protein kinase cAMP-dependent type I regulatory subunit alpha): inhibitor
